Organism: Homo sapiens
Source: Harmonizome dataset TargetScan Predicted Nonconserved microRNA Targets
Set type: microRNA
Association: target gene-microRNA associations predicted using nonconserved miRNA seed sequences
Measurement: association by computational motif search

Genes (487):
GNAL, MS4A12, CXCL5, TMEM87A, SLC39A3, TRIM5, BBS10, PPP1R12B, ZNF680, PRUNE2, PRKCI, CLLU1, KIZ, LARP6, RPGR, IGSF5, ZNF695, MRPL17, LYSMD2, NEXN, SYCP3, HPS3, MGST2, LPAR6, EOGT,
GLUD1, ELP3, SEC23A, GHITM, SUPT7L, CSTF2T, DIDO1, PHTF2, CEP63, IDS, NCEH1, CXCL12, CSAD, PGM3, ANKHD1, APOB, FHAD1, CARD8, CCNJ, C1QL3, ALS2, TRMT11, NAA30, SP100, CLIC6,
FRRS1L, ING3, BCLAF3, HCK, CCL17, MCOLN2, PEX1, IFT70B, PGAP1, KATNBL1, ZNF850, ZNF558, NIP7, GABRA4, HSPH1, MREG, HLF, FIP1L1, FIGNL1, CMTM6, TLX3, MGST1, USH2A, DCUN1D5, DARS2,
SMPD3, LIMA1, GCH1, CREG2, ATOSA, HYAL4, CLCA2, GNA12, RNF20, KIAA0825, CD302, LAMP2, METTL21A, DBF4, PFKFB2, KIF20B, CENPE, ZNF85, LY75-CD302, PIKFYVE, PATE4, MAPK1, COL24A1, SMIM12, PIK3AP1,
PTGER4, AKT3, CHAMP1, TRIM45, PIP4P2, EIF4A3, PTCHD1, EIF5, MTMR14, TRIM13, ASS1, LVRN, DDX4, LRIT2, BMERB1, TIMCC, NR2F2, ADRM1, FBXO3, PSMA5, NDFIP1, MYCL, UTP23, SAXO2, EXOC6,
P4HA1, LDLRAD4, SNX10, EPB41L4B, SSR1, SLC13A2, DOCK9, VPS13A, OXSR1, NCBP2, CKAP5, PWWP2A, CCDC152, KIF5B, KLHL2, CD2AP, HEY2, TSPAN14, TDRKH, C1QTNF9, PTPRE, LMBR1, MAGEB4, JDP2, KCTD9,
RPE, SEPHS2, TMBIM4, PRDX1, CENPQ, UACA, SETDB1, TBC1D32, MTUS1, CDC73, SMCHD1, ACP3, ZSWIM7, TFDP1, IP6K2, CCR7, HRH4, PKP2, OLR1, UQCRFS1, ARV1, PCYOX1, CLK3, RAE1, SARAF,
ITGA2, KBTBD6, SIRT1, GNMT, LCP2, EIF5A2, FAM168A, TAS2R20, SLC2A9, GPI, IL36G, USP47, ROMO1, MGAT4A, SEPTIN8, CNTLN, RPEL1, HNRNPR, ADAMTS3, TYW1B, BEND7, BBS7, CSN1S1, AGA, DDX28,
IQCJ, DDX21, CCN1, BRCC3, KRR1, GLTP, ERLIN2, PAN3, CDC27, STK26, CIMAP3, ATM, TMEM117, CNOT6, TMEM41B, PPM1K, THSD7B, USP33, FYB2, LAPTM4A, ZNF226, PUDP, EEA1, WDR41, FGA,
LGR4, SLC25A30, CRIPT, ZNF594, CCDC28A, LIPA, HDAC9, SH2D1A, USP11, PACSIN2, SGO1, CTSC, ZNF229, BRAT1, RADX, ZNF577, TYW1, TCP10L, INSR, FEM1C, XRCC2, MRPL57, HIVEP1, SLC6A15, CNOT7,
CLNS1A, ZDHHC15, KIAA1549L, LMTK2, ZDHHC17, NR2C1, CDH9, TYMS, PHF20L1, TREM1, NR3C1, KLHL12, TMEM14C, PPEF1, RAB6D, ZNF780B, FAM151B, MITF, LBR, C8orf33, LGMN, YPEL4, PPFIBP1, HAS2, KRT222,
OAZ1, FAM222B, GTF3C6, IFNK, ZNF84, LANCL1, PDE4DIP, NOTCH2NLA, TCF7, DAZAP2, DLX2, TMEM220, CNOT4, DGKB, TSPYL6, OR2C3, SUMF1, TM7SF3, SNX13, GLO1, NUFIP1, RSPH1, HLCS, RLN1, STYK1,
C19orf12, KCNC2, DAZ4, ZBTB26, DAZ1, DAZ2, DAZ3, NPC1L1, GBP1, STX11, KCNJ13, HSPA13, LIPI, AHR, ZNF230, UFC1, CLRN1, ZNF737, VPS45, PENK, TIA1, ROCK2, EIF5A, ACTR5, SPAG16,
RUNX1, SLC25A40, DIAPH3, IL21R, ZNF624, ALG2, CCER1, BTBD8, PTS, STAM2, GBP3, ACSL6, ESCO2, TMEM9B, TLR6, WNT5A, FOXM1, SLC39A8, HAUS5, KRTAP4-12, BMS1, PCDH7, TMEFF1, MEN1, ENOX1,
SAYSD1, NOX4, MSANTD3-TMEFF1, INPP5E, TPH1, ZNF214, WDCP, ATP8A1, CTSK, APLF, DDX42, EIF5AL1, THAP2, BEND2, PADI1, PRMT3, IRF6, NRG4, DNAH12, OGFOD1, N4BP2, APPL2, SNX14, L3HYPDH, FRMD7,
RELCH, IL25, IL6ST, AMER2, RRP1B, ZBTB8A, CFAP65, UNC13C, ANGPT1, PM20D1, HAUS2, RNF11, FMR1, CXCL6, ZNF614, USP44, CBFA2T3, CLDN12, PUSL1, ASPHD2, EIF3D, RAD21, SEMA3E, SLITRK4, XRN1,
MTSS1, MYLIP, GDAP2, TEX15, BZW1, PPID, TNFRSF21, MAGI3, WDR11, MTREX, GAR1, ABCG1, BBX, DUSP6, ARHGEF39, AMPD3, UHMK1, INTS7, LMBRD2, CRLS1, DDX23, OLFM4, SELENOS, CR1, KDELR2,
GABPA, NALF1, KLHL20, ZNF17, DIS3L, OR2B3, TDP1, ZNF430, MACF1, ITGA6, STX12, POC5, SELENOF, TSPAN13, ZNF19, SLC35B1, USP14, ADGRG2, HRNR, TRAF6, PAWR, BMI1, SGMS2, TNFSF13B, KCNK13,
RPUSD4, WDR31, SET, TMEM38B, MON2, CEP44, GUCY1A1, COMMD3-BMI1, KCTD12, TCP11L1, GPX8, TMPRSS11B, NOTCH3, E2F7, PRPSAP1, CDC42EP3, PHAX, NHSL1, NEK1, SACS, VAV3, SRGAP2, ZNF451, MAGI1, DAP3,
CHORDC1, ZNF611, CDYL, MUC15, ABCG5, NAPG, ACTR2, SIRAL2, DMAC2L, ME2, DSTYK, TMEM209

Gene list: hsa-miR-548u
Link: http://www.targetscan.org/cgi-bin/targetscan/vert_70/targetscan.cgi?mirg=hsa-miR-548u
